FHIP2A (Homo sapiens): relations recorded in curated interaction databases

FHIP2A interacts with ABL2 (IntAct) [PMID 34882091]; AGRN (IntAct) [PMID 34882091]; AKTIP (IntAct/BioGRID) [PMID 34882091]; ALB (IntAct) [PMID 34882091]; AMER1 (IntAct) [PMID 34882091]; ANKS3 (IntAct) [PMID 34882091]; APC (IntAct) [PMID 34882091]; APOD (IntAct) [PMID 34882091]; ARG1 (IntAct) [PMID 34882091]; ARHGAP1 (IntAct) [PMID 34882091]; ATAD3A (IntAct) [PMID 34882091]; ATG16L1 (BioGRID) [PMID 37689310]; ATP2C1 (IntAct) [PMID 34882091]; ATP6V0A1 (IntAct) [PMID 34882091]; ATP6V0A2 (IntAct) [PMID 34882091]; BET1 (IntAct/BioGRID) [PMID 34882091]; BET1L (IntAct/BioGRID) [PMID 34882091]; BRPF1 (IntAct) [PMID 34882091]; BRWD1 (IntAct) [PMID 34882091]; BSDC1 (IntAct) [PMID 34882091]; BTN1A1 (IntAct) [PMID 34882091]; CASP14 (IntAct) [PMID 34882091]; CAT (IntAct) [PMID 34882091]; CCDC186 (IntAct) [PMID 34882091]; CCDC43 (IntAct) [PMID 34882091].
FHIP2A interacts with CCDC61 (IntAct) [PMID 34882091]; CEP350 (IntAct) [PMID 34882091]; CHP2 (BioGRID) [PMID 33961781]; CHTF8 (IntAct) [PMID 34882091]; CLEC16A (IntAct) [PMID 34882091]; COL18A1 (IntAct) [PMID 34882091]; CPD (IntAct/BioGRID) [PMID 34882091]; CTIF (BioGRID) [PMID 29395067]; DBT (IntAct) [PMID 34882091]; DCD (IntAct) [PMID 34882091]; DDRGK1 (IntAct) [PMID 34882091]; DIAPH1 (IntAct) [PMID 34882091]; DIAPH3 (IntAct) [PMID 34882091]; DLAT (IntAct) [PMID 34882091]; DLST (IntAct) [PMID 34882091]; DSG1 (IntAct) [PMID 34882091]; DVL1 (IntAct) [PMID 34882091]; ECHS1 (IntAct) [PMID 34882091]; EFNB1 (BioGRID) [PMID 33961781]; EIF4H (IntAct) [PMID 34882091]; ELAVL1 (BioGRID) [PMID 19322201]; ELOB (IntAct) [PMID 34882091]; EMD (IntAct) [PMID 34882091]; ERC1 (IntAct) [PMID 34882091]; ESRRB (IntAct) [PMID 34882091].
FHIP2A interacts with FABP5 (IntAct) [PMID 34882091]; FAM219B (IntAct) [PMID 34882091]; FAM53C (IntAct) [PMID 34882091]; FAM83B (IntAct) [PMID 34882091]; FAM91A1 (IntAct/BioGRID) [PMID 34882091]; FAM9B (BioGRID) [PMID 33961781]; FAU (IntAct) [PMID 34882091]; FHIP1B (IntAct) [PMID 34882091]; FHIP2B (IntAct) [PMID 34882091]; FLG2 (IntAct) [PMID 34882091]; FUS (IntAct) [PMID 34882091]; GNG12 (IntAct) [PMID 34882091]; GOLGA4 (IntAct/BioGRID) [PMID 34882091]; GOLGA5 (IntAct/BioGRID) [PMID 34882091]; GORASP2 (IntAct) [PMID 34882091]; GOSR1 (IntAct/BioGRID) [PMID 34882091]; GOSR2 (IntAct/BioGRID) [PMID 34882091]; GPC6 (IntAct) [PMID 34882091]; GPR17 (BioGRID) [PMID 33961781]; GPR45 (BioGRID) [PMID 33961781]; HBB (IntAct) [PMID 34882091]; HLCS (IntAct) [PMID 34882091]; HOOK1 (IntAct/BioGRID) [PMID 28718761, 34882091]; HOOK2 (IntAct/BioGRID) [PMID 34882091]; HOOK3 (IntAct/BioGRID) [PMID 28718761, 34882091].
FHIP2A interacts with HRNR (IntAct) [PMID 34882091]; HSBP1 (IntAct) [PMID 34882091]; HSPE1 (IntAct) [PMID 34882091]; IGF2R (IntAct) [PMID 34882091]; KIAA0319L (IntAct/BioGRID) [PMID 34882091]; KIF1B (IntAct/BioGRID) [PMID 34882091]; KIF5B (IntAct/BioGRID) [PMID 34882091]; KIF5C (IntAct/BioGRID) [PMID 34882091]; KLC1 (IntAct/BioGRID) [PMID 34882091]; KLC2 (IntAct/BioGRID) [PMID 34882091]; KLC3 (IntAct) [PMID 34882091]; KLC4 (IntAct/BioGRID) [PMID 34882091]; KLHL2 (IntAct/BioGRID) [PMID 28514442, 33961781]; KPLCE (IntAct) [PMID 34882091]; KPRP (IntAct) [PMID 34882091]; KRT1 (IntAct) [PMID 34882091]; KRT14 (IntAct) [PMID 34882091]; KRT2 (IntAct) [PMID 34882091]; KRT3 (IntAct) [PMID 34882091]; KRT4 (IntAct) [PMID 34882091]; KRT5 (IntAct) [PMID 34882091]; KRT6A (IntAct) [PMID 34882091]; KRT6B (IntAct) [PMID 34882091]; KRT71 (IntAct) [PMID 34882091]; KRT73 (IntAct) [PMID 34882091].
FHIP2A interacts with KRT77 (IntAct) [PMID 34882091]; KRT84 (IntAct) [PMID 34882091]; KRT9 (IntAct) [PMID 34882091]; LNPEP (IntAct) [PMID 34882091]; LPL (IntAct) [PMID 34882091]; LRBA (IntAct/BioGRID) [PMID 34882091]; LRPPRC (IntAct) [PMID 34882091]; LUC7L2 (IntAct) [PMID 34882091]; LZTS2 (IntAct) [PMID 34882091]; MAPRE1 (BioGRID) [PMID 35271311]; MED19 (IntAct) [PMID 34882091]; MIA3 (IntAct) [PMID 34882091]; MRPS28 (IntAct) [PMID 34882091]; NBEA (IntAct/BioGRID) [PMID 34882091]; NBN (IntAct) [PMID 34882091]; NCCRP1 (IntAct) [PMID 34882091]; NHSL1 (IntAct) [PMID 34882091]; NME2 (IntAct) [PMID 34882091]; NPTXR (BioGRID) [PMID 33961781]; OCIAD1 (IntAct) [PMID 34882091]; PARP2 (IntAct) [PMID 21812934]; PCCA (IntAct) [PMID 34882091]; PIP (IntAct) [PMID 34882091]; PNKD (IntAct/BioGRID) [PMID 28514442]; POC5 (IntAct/BioGRID) [PMID 28514442, 33961781].
FHIP2A interacts with PRDX2 (IntAct) [PMID 34882091]; PRICKLE3 (IntAct) [PMID 34882091]; PRPF38B (IntAct) [PMID 34882091]; PURA (BioGRID) [PMID 35831314]; RAB1A (IntAct) [PMID 34882091]; RAB2A (IntAct) [PMID 34882091]; RAB5B (IntAct) [PMID 34882091]; RAB6A (IntAct/BioGRID) [PMID 34882091]; RBMX2 (IntAct) [PMID 34882091]; RHBDD3 (IntAct) [PMID 34882091]; RHOG (IntAct) [PMID 34882091]; RIMBP3 (IntAct) [PMID 34882091]; RNF111 (IntAct) [PMID 34882091]; RNF20 (IntAct) [PMID 34882091]; RNF40 (IntAct) [PMID 34882091]; RPL35 (IntAct) [PMID 34882091]; RPL36A (IntAct) [PMID 34882091]; RPS25 (IntAct) [PMID 34882091]; SBSN (IntAct) [PMID 34882091]; SCAMP1 (IntAct) [PMID 34882091]; SCFD1 (IntAct/BioGRID) [PMID 34882091]; SEC22B (IntAct/BioGRID) [PMID 34882091]; SEC23A (IntAct) [PMID 34882091]; SEC23IP (IntAct) [PMID 34882091]; SEC24B (IntAct/BioGRID) [PMID 34882091].
FHIP2A interacts with SHKBP1 (IntAct) [PMID 34882091]; SHMT2 (IntAct) [PMID 34882091]; SLAIN1 (IntAct) [PMID 34882091]; SLC30A5 (IntAct/BioGRID) [PMID 34882091]; SLC30A6 (IntAct/BioGRID) [PMID 34882091]; SLC30A7 (IntAct/BioGRID) [PMID 34882091]; SLC35G2 (IntAct) [PMID 34882091]; SLC38A1 (IntAct) [PMID 34882091]; SLC38A2 (IntAct) [PMID 34882091]; SMPDL3B (IntAct) [PMID 34882091]; SNAP47 (IntAct) [PMID 34882091]; SPRR2D (IntAct) [PMID 34882091]; STIM1 (IntAct) [PMID 34882091]; STOM (IntAct) [PMID 34882091]; STOML1 (IntAct) [PMID 34882091]; STX12 (IntAct) [PMID 34882091]; STX5 (IntAct/BioGRID) [PMID 34882091]; SUCLA2 (IntAct) [PMID 34882091]; SUCLG1 (IntAct) [PMID 34882091]; SUMO1 (IntAct) [PMID 34882091]; SYBU (IntAct) [PMID 34882091]; TBC1D23 (IntAct/BioGRID) [PMID 34882091]; TBC1D4 (IntAct) [PMID 34882091]; TMF1 (IntAct/BioGRID) [PMID 34882091]; TNFSF13B (IntAct/BioGRID) [PMID 26186194, 28514442, 30833792, 33961781].
FHIP2A interacts with TOP2B (IntAct) [PMID 34882091]; TOPORS (IntAct) [PMID 34882091]; TOR1AIP1 (IntAct) [PMID 34882091]; TPD52 (IntAct) [PMID 34882091]; TPD52L1 (IntAct) [PMID 34882091]; TPD52L2 (IntAct) [PMID 34882091]; TRIP11 (IntAct/BioGRID) [PMID 34882091]; TSFM (IntAct) [PMID 34882091]; UBFD1 (IntAct) [PMID 34882091]; UBXN4 (IntAct) [PMID 34882091]; UQCRFS1 (IntAct) [PMID 34882091]; VAMP3 (IntAct) [PMID 34882091]; VAMP7 (IntAct/BioGRID) [PMID 34882091]; VANGL1 (IntAct) [PMID 34882091]; VLDLR (IntAct/BioGRID) [PMID 34882091]; WDR11 (IntAct/BioGRID) [PMID 34882091]; WHAMMP3 (BioGRID) [PMID 33961781]; XPO1 (BioGRID) [PMID 26673895]; YIF1A (IntAct) [PMID 34882091]; YKT6 (IntAct) [PMID 34882091]; ZCCHC17 (IntAct) [PMID 34882091]; ZFP36L2 (BioGRID) [PMID 29449217]; ZFYVE27 (IntAct) [PMID 34882091]; ZSCAN20 (IntAct) [PMID 34882091].
FHIP2A is in a complex with AKTIP (IntAct) [PMID 14681455, 32073997, 34882091]; HOOK2 (IntAct) [PMID 14681455, 32073997, 34882091].